# angioedema

Organism: Caenorhabditis elegans
Source: Alliance of Genome Resources disease annotations
Evidence codes: IEA electronic annotation

A skin disease characterized by one or more areas of well-demarcated, non-pitting edema of deep subcutaneous tissues.

Associated genes (4):
- srp-2 (Serpin domain-containing protein): implicated via orthology, IEA based on SERPING1 (Hsa)
- srp-6 (Serpin domain-containing protein): implicated via orthology, IEA based on SERPING1 (Hsa)
- srp-8 (Serpin domain-containing protein): implicated via orthology, IEA based on SERPING1 (Hsa)
- srp-7 (Serpin domain-containing protein): implicated via orthology, IEA based on SERPING1 (Hsa)

Further genes annotated to more specific terms (5):
fer-1, pid-5, app-1, hst-3.2, T15B7.1

Identifier: DOID:1558
Synonyms: angioedemas; angioneurotic edema; angioneurotic edemas; angioneurotic oedema; Giant Urticaria; giant urticarias
Parent terms: is a vascular skin disease
Child terms with annotated genes: acquired angioedema (2); hereditary angioedema (7)
